Organism: Macaca mulatta
Source: Gene Ontology annotations
Aspect: biological process
Evidence codes: IBA biological aspect of ancestor; IEA electronic annotation

Genes annotated directly (3):
- POF1B (POF1B actin binding protein): involved in, IEA; IBA
- SIPA1L3 (signal induced proliferation associated 1 like 3): involved in, IBA; IEA
- SPINT2 (serine peptidase inhibitor, Kunitz type 2): involved in, IBA

Genes annotated directly: involved in, IEA (7):
- GRHL2 (grainyhead like transcription factor 2)
- CLDN3 (claudin 3)
- RILPL1 (Rab interacting lysosomal protein like 1)
- VSIG1 (V-set and immunoglobulin domain containing 1)
- RILPL2 (Rab interacting lysosomal protein like 2)
- RAB25 (RAB25, member RAS oncogene family)
- ADAM7 (ADAM metallopeptidase domain 7)

Further genes annotated to more specific terms (6):
COL18A1 MET A0A5F7ZUN3 LUZP1 CDH5 CCDC88C

GO term: epithelial cell morphogenesis
The change in form that occurs when an epithelial cell progresses from its initial formation to its mature state.
Identifier: GO:0003382
Parent terms: is a cell morphogenesis; part of epithelial cell development
Child terms with annotated genes: endothelial cell morphogenesis (4); apical constriction (2)
